# 1,2,9,10-tetramethoxyaporphine

Organism: Homo sapiens
Source: DSigDB
Evidence: PubChem bioassay activity

Targets (19):
- APAF1 (apoptotic peptidase activating factor 1)
- CASP3 (caspase 3): IC50_Mean 0.907 uM
- CASP6 (caspase 6)
- CTSB (cathepsin B)
- GAPDH (glyceraldehyde-3-phosphate dehydrogenase)
- GSTO1 (glutathione S-transferase omega 1)
- HSP90AA1 (heat shock protein 90 alpha family class A member 1)
- PADI4 (peptidyl arginine deiminase 4)
- POLI (DNA polymerase iota): Potency 11.2202 uM
- PSIP1 (PC4 and SRSF1 interacting protein 1)
- RAD52 (RAD52 DNA repair protein): AC50_uM 2.14 uM
- RAD54L (RAD54 like)
- SENP6 (SUMO specific peptidase 6): IC50_Mean 1.86 uM
- SENP7 (SUMO specific peptidase 7): IC50_Mean 4.63 uM
- SENP8 (SUMO peptidase family member, NEDD8 specific): IC50_Mean 5.47 uM
- SLC5A7 (solute carrier family 5 member 7)
- TDP2 (tyrosyl-DNA phosphodiesterase 2): IC50 4.598 uM
- UCHL5 (ubiquitin C-terminal hydrolase L5)
- UHRF1 (ubiquitin like with PHD and ring finger domains 1)
